Organism: Canis lupus familiaris
Source: Gene Ontology annotations
Aspect: biological process
Evidence codes: IEA electronic annotation

Genes annotated directly (1):
- SCN5A (sodium voltage-gated channel alpha subunit 5): involved in, IEA

GO term: membrane depolarization during Purkinje myocyte cell action potential
The process in which Purkinje myocyte membrane potential changes in the depolarizing direction from the negative resting potential towards the positive membrane potential that will be the peak of the action potential.
Identifier: GO:0086047
Parent terms: is a membrane depolarization during cardiac muscle cell action potential; part of Purkinje myocyte action potential
